montelukast
Homo sapiens, Probes & Drugs

Targets (37):
- ESR1 (estrogen receptor 1): biochemical pActivity 4.62
- SLC6A3 (solute carrier family 6 member 3): biochemical pActivity 4.57; cellular pActivity 5.63
- CYP2C9 (cytochrome P450 family 2 subfamily C member 9): biochemical pActivity 5.13
- CYP2C8 (cytochrome P450 family 2 subfamily C member 8): biochemical pActivity 6.4
- SKA: biochemical pActivity 5.65
- CHRM3 (cholinergic receptor muscarinic 3): cellular pActivity 5.52
- AR (androgen receptor): biochemical pActivity 5.35
- SLC6A2 (solute carrier family 6 member 2): biochemical pActivity 4.7; cellular pActivity 5.57
- DRD3 (dopamine receptor D3): cellular pActivity 5.35
- PGR (progesterone receptor): biochemical pActivity 5.02
- PDE4D (phosphodiesterase 4D): biochemical pActivity 5.5
- ADRB2 (adrenoceptor beta 2): cellular pActivity 5.54
- ADRA2A (adrenoceptor alpha 2A): cellular pActivity 5.62
- ADRB3 (adrenoceptor beta 3): cellular pActivity 5.44
- OPRD1 (opioid receptor delta 1): biochemical pActivity 4.6; cellular pActivity 5.54
- EGFR (epidermal growth factor receptor): cellular pActivity 5.5
- CYSLTR2 (cysteinyl leukotriene receptor 2): biochemical pActivity 9.28
- PDE3A (phosphodiesterase 3A): biochemical pActivity 4.57
- ALOX5 (arachidonate 5-lipoxygenase): other
- CYSLTR1 (cysteinyl leukotriene receptor 1): antagonist; biochemical pActivity 8.6; cellular pActivity 8.64; drug target
- PPARG (peroxisome proliferator activated receptor gamma): biochemical pActivity 5.68
- ADRA2C (adrenoceptor alpha 2C): cellular pActivity 5.7
- TACR2 (tachykinin receptor 2): cellular pActivity 5.65
- GPR17 (G protein-coupled receptor 17): antagonist; biochemical pActivity 7.21; cellular pActivity 5.18
- MAPK14 (mitogen-activated protein kinase 14): biochemical pActivity 6.07
- FYN (FYN proto-oncogene, Src family tyrosine kinase): cellular pActivity 5.33
- ADRA2B (adrenoceptor alpha 2B): biochemical pActivity 4.75
- ADORA3 (adenosine A3 receptor): biochemical pActivity 5.5; cellular pActivity 6.48
- TBXAS1 (thromboxane A synthase 1): cellular pActivity 5.82
- GPR183 (G protein-coupled receptor 183): cellular pActivity 5.25
- HTR2B (5-hydroxytryptamine receptor 2B): cellular pActivity 5.3
- CHRM1 (cholinergic receptor muscarinic 1): cellular pActivity 5.4
- FPR1 (formyl peptide receptor 1): cellular pActivity 5.15
- ADRB1 (adrenoceptor beta 1): biochemical pActivity 4.7
- OPRM1 (opioid receptor mu 1): biochemical pActivity 4.85
- NR3C1 (nuclear receptor subfamily 3 group C member 1): biochemical pActivity 5.55
- ABCB11 (ATP binding cassette subfamily B member 11): biochemical pActivity 5.89
